Organism: Homo sapiens
Source: DGIdb

Targets (4):
- GMNN (geminin DNA replication inhibitor): DTC
- NPSR1 (neuropeptide S receptor 1): DTC
- BAZ2B (bromodomain adjacent to zinc finger domain 2B): DTC
- MAPT (microtubule associated protein tau): DTC

Compound: DIHYDROERGOCRISTINE MESYLATE
